Organism: Homo sapiens
Source: DisGeNET, all sources
Class: Anatomical Abnormality

Score 0.1 to 0.3 (6):
BMP4, GRIA3, ZEB2, IL1RAPL1, AGTPBP1, AHDC1

Disease: Uplifted earlobe
UMLS: C1856117
